18403781-SuppTable3
Mus musculus, Enrichr library GeneSigDB

Study: PMID:18403781
Set type: gene signatures transcribed from tables of published papers
Resource: https://pubmed.ncbi.nlm.nih.gov/22110038/

Genes (31):
- Bora (bora, aurora kinase A activator)
- Actg2 (actin, gamma 2, smooth muscle, enteric)
- Adam23 (a disintegrin and metallopeptidase domain 23)
- Aldh1a3 (aldehyde dehydrogenase family 1, subfamily A3)
- Ccn4 (cellular communication network factor 4)
- Col14a1 (collagen, type XIV, alpha 1)
- Col15a1 (collagen, type XV, alpha 1)
- Col7a1 (collagen, type VII, alpha 1)
- Ldlrad4 (low density lipoprotein receptor class A domain containing 4)
- D430041D05Rik (RIKEN cDNA D430041D05 gene)
- Dio2 (deiodinase, iodothyronine, type II)
- Fblim1 (filamin binding LIM protein 1)
- Fst (follistatin)
- Fxyd6 (FXYD domain-containing ion transport regulator 6)
- Gjb5 (gap junction protein, beta 5)
- Il1rn (interleukin 1 receptor antagonist)
- Kif4 (kinesin family member 4)
- Map1b (microtubule-associated protein 1B)
- Pcdh7 (protocadherin 7)
- Pycr1 (pyrroline-5-carboxylate reductase 1)
- Ramp1 (receptor (calcitonin) activity modifying protein 1)
- Rhbdl3 (rhomboid like 3)
- Ror2 (receptor tyrosine kinase-like orphan receptor 2)
- Scrg1 (scrapie responsive gene 1)
- Sfn (stratifin)
- Spp1 (secreted phosphoprotein 1)
- Steap2 (six transmembrane epithelial antigen of prostate 2)
- Tes (testin LIM domain protein)
- Thpo (thrombopoietin)
- Ttc9 (tetratricopeptide repeat domain 9)
- Vcan (versican)
